# Intrahepatic Cholestasis

Organism: Homo sapiens
Source: Enrichr library GeDiPNet 2023
Set type: genes associated with a disease
Resource: http://gedipnet.bicnirrh.res.in/

Genes (16):
ABCB4, NR1H4, HSD3B7, AP1S1, ATP8B1, TMPRSS6, CYP7B1, AMACR, ABCB11, EGR1, SLC25A13, SC5D, TJP2, AKR1D1, MAF, MAFG
